# Nicotine_degradation

Organism: Homo sapiens
Source: PANTHER Pathway, Enrichment Map gene sets

Genes (9):
UGT1A4, UGT2B7, UGT1A5, INMT, CYP2A7, FMO3, UGT1A3, CYP2A13, CYP2A6

Identifier: P05914
